# bendroflumethiazide pharmacodynamics pathway

Organism: Rattus norvegicus
Source: Rat Genome Database Pathway Ontology annotations
Evidence codes: ISO sequence orthology

The pathway of bendroflumethiazide-target interaction and of the biochemical or physiological responses to drug. The drug reduces sodium reabsorption in the distal convoluted tubule of kidney nephron. Genetic variations can cause differences in the response of the organism to the drug.

Genes annotated directly: ISO from SMPDB (33):
Aqp1 Aqp2 Aqp3 Atp1a1 Atp1a2 Atp1a3 Atp1a4 Atp1b1 Atp1b2 Atp1b3 Atp1b4 Clcnka Fxyd2 Nr3c2 Scnn1a Scnn1b Scnn1g Slc12a1 Slc12a3 Slc12a6 Slc14a2 Slc1a1 Slc22a2 Slc22a6 Slc38a4
Slc3a1 Slc3a2 Slc6a20a Slc7a5 Slc7a6 Slc7a7 Slc7a8 Slc7a9

Identifier: PW:0002197
Parent terms: is a bendroflumethiazide drug pathway
